# MP:0008843 absent subcutaneous adipose tissue

Organism: Mus musculus
Source: Enrichr library MGI Mammalian Phenotype 2017
Set type: genes associated with a phenotype

Genes (17):
- Agpat2 (1-acylglycerol-3-phosphate O-acyltransferase 2)
- Cav1 (caveolin 1, caveolae protein)
- Chd2 (chromodomain helicase DNA binding protein 2)
- Ewsr1 (Ewing sarcoma breakpoint region 1)
- Gabbr1 (gamma-aminobutyric acid type B receptor subunit 1)
- Hnf1a (HNF1 homeobox A)
- Ikbkg (inhibitor of kappaB kinase gamma)
- Lipa (lipase A, lysosomal acid type)
- Lmna (lamin A)
- Mcoln1 (mucolipin 1)
- Pou3f2 (POU domain, class 3, transcription factor 2)
- Pparg (peroxisome proliferator activated receptor gamma)
- Zfp36 (zinc finger protein 36)
- Smtn (smoothelin)
- Tk2 (thymidine kinase 2, mitochondrial)
- Twist2 (twist basic helix-loop-helix transcription factor 2)
- Zmpste24 (zinc metallopeptidase, STE24)
